Factor: Sox4 (SRY (sex determining region Y)-box 4)
Species: Mus musculus
Database: ChIP-Atlas target genes
Method: ChIP-seq peaks within 1 kb of the transcription start site, averaged over public experiments; at most 1,000 genes are listed

Genes ranked by mean peak score (1000):
Epc1, Mtf2, Khdrbs1, Zfp113, Hspa9, Kansl2, Oasl1, Asmt, Cox20, Srsf3, Mcm7, Ap4m1, Scrt1, Adissp, Rala, Cacybp, Atxn7l2, Laptm4a, Smarce1, Hnrnpab, Arhgdia, Zfp146, Npas4, Sfpq, Rbm15b,
Tia1, Ncoa5, Trmt44, Zfp524, Fiz1, Ccni, 2010109A12Rik, Zfp553, Zbtb17, Ip6k2, Etv6, Hnrnph1, Tecr, Trp53inp2, Ptma, Ddx5, Nme1, Zfp326, Zfp873, Dhx9, Rtbdn, Cacng2, Rnf44, Tes, Trim28,
Glra1, Smarcd1, Snn, Ilf3, Xkr7, Vmn2r4, Phykpl, Marchf5, Cpeb3, Vstm2l, Clcn4, Fubp1, Dnajb4, Srsf7, Ivns1abp, Zkscan1, Sinhcaf, Gabpb1, Nras, Mbd3, Klhl24, Sf3a1, Ccdc157, Tgfbr1, Ints15,
Iqsec3, Usp22, Prorp, Zscan2, Bclaf1, Eif4g2, Rnf157, Taf4, Klf7, Marcksl1, Rpl10, Skap2, Hsph1, Ccng2, Plcg1, Oga, Baz1b, Tdg, Ttc21b, Ing1, Sspn, Plxnb1, Lrrc58, H4c8, Tuba1a,
Pdia3, Catsper2, Prkd3, Megf9, Ntmt1, Trappc2b, Zfp821, Abl1, Tnpo1, Smarcad1, Dyrk1b, Itgb8, Creb1, 2610008E11Rik, Ppia, Csnk1e, Zfp810, Hyal2, Sf3b1, Ctxn1, Cwc22, Fasn, Cnpy2, Cfl1, Celsr3,
BC004004, Dync1li2, Pdia4, Mboat2, Rfc3, Csde1, Rap1b, Amn1, Fus, Zfp428, Ppdpf, Itgb1, Gpsm1, Pcgf3, Zfp668, Casp2, Syncrip, D5Ertd579e, Yeats2, Nme4, Ubald2, Rbm4b, Ube2i, Nrde2, Snap25,
Smarcc1, Znhit1, Plod3, Adnp, Midn, Prdx2, Hmgb1, Zbtb25, Zbtb1, Crebzf, Ctcf, Ywhaq, Pum2, Tra2b, Rnf38, Xrcc5, Ercc6, Gprin1, Hnrnpa1, Gtf3c6, Luc7l, B4galnt4, Cbx3, Osbpl9, Srsf6,
Vash2, Dlg1, Tet3, Dync1i2, Cdk5r1, Dnaja1, Fam168b, Cirbp, Top1, Actb, Bnip2, Limd2, Pbld2, Edrf1, Bola1, Patz1, Pcbp1, Ran, Camsap1, Rab11b, Cnot6, Smchd1, Zfp184, Cnot2, Txndc12,
Btf3l4, Fnbp4, Gm1096, Zfp637, Lypd11, Cep68, Gpcpd1, Srsf2, Elmod2, Ftl1, Vgf, Cbx5, Stap2, Mpnd, Fktn, Barhl1, Xrn2, Dgcr8, Kctd20, Efna4, Spin1, Klhdc2, Oard1, Nfya, Kmt5b,
H4c11, Ttyh3, Actl6a, Stt3b, Ing3, Arih1, Accs, Ywhag, Plscr3, Pcif1, Rmi1, Hnrnpk, Sst, Ctc1, Zc3h6, Homer3, Fam89b, Cyth2, Taf12, Gadd45a, Tbc1d17, Akt1s1, Calm2, Gtf2ird1, Pbrm1,
Nupr2, Ubtd2, Epc2, Ypel1, Capn10, Ndc1, Ddx42, Ccdc47, Cnih4, Mark4, Smarca4, Ppp4r1, Hnrnpm, Actr1a, Nfyc, Atf7ip, Slc25a29, Klhdc10, Mapk6, Fam32a, Brd3, Ccar2, Cct2, Psma6, Matcap1,
Rtn4, Zfp358, Siah1a, Fcho2, Ano8, Afap1, Nsun6, Arl5b, Psmg3, Mapk8ip2, Trib1, Gemin4, Dbil5, Hnrnpa2b1, Hnrnph3, 2410002F23Rik, Sema4c, Tceanc, Zfp68, Ptov1, Rbm4, Neurl4, Chmp1b, 2810408A11Rik, Atrnl1,
Klf11, Srsf4, Kif20a, Brd8, Ythdf2, Ttc3, Pigp, Mrpl54, Tpk1, Ppil3, Nif3l1, Mfsd11, Ftsj1, Dlgap4, Harbi1, Atg13, Aff4, Parp16, Zfp60, H3c6, Morc2a, Nr1d1, Fbxl19, Smdt1, Rps9,
Rab30, Zfp260, Tra2a, Rbm6, Ncapd2, Mrpl51, Prkra, Hsd17b7, Gdpd1, Hcfc1, Ezh2, Cacnb3, Eif4a1, Gdpd5, Vps72, Syt11, Zfp81, Ptprs, Lrrc8a, Gramd4, Lin9, Marchf6, Mthfd2l, Kif3c, Tmem132a,
Asf1a, Gm9222, Smim3, Sh2b1, Zfp422, Zfp775, Iars1, Ccar1, Arid2, Rnf4, Tsg101, Rgs12, Gsk3b, Zfp560, Trmt2a, Ranbp1, Rcn2, Nfe2l1, Mybbp1a, Tmem65, Slc29a4, Itsn1, Cryzl1, Bcl2l1, Snrpe,
Smurf2, Nuak1, Dars2, Ylpm1, Hnrnpa3, Ccnj, Slc38a2, Prg4, Lrrc8d, Katnal1, Mmp11, Chchd10, Flna, Zfp566, Zfp292, Vangl2, Gins1, Hemk2, Hmgn1, Zfp90, Rbl1, Ninl, Wiz, Lrp12, Eif4h,
Cacfd1, Vars1, Phrf1, D17H6S56E-5, Nap1l4, Hnrnpdl, Enoph1, Mex3d, Atxn3, Rbm39, Atrx, Pfkfb3, Cep120, Stx16, Slc4a7, Pacc1, Dync1h1, Ddx39b, Ints7, Dtl, Ptbp2, Nudt3, Cbx1, Kdm2b, Hnrnpr,
Kdm5b, Ccdc28b, Mad2l2, Draxin, Bend3, Cdca4, Zbtb8os, Rbbp4, Med24, Cyb5r4, Uba52, H4f16, Sart3, Kdm3a, Iscu, Foxj1, Cipc, Zfp644, Polb, Cdk4, Psmc6, Gtpbp4, Amotl1, Nrf1, Zfp773,
Gtf2b, Caprin1, Hdgf, Hlcs, Pik3r3, Brwd1, Nono, Slc35e2, Psmd5, Macf1, Rpl21, Dot1l, Ythdc1, Tmem131l, Brd4, Rpl7a, Med22, Ireb2, Set, Utp18, Ppp1r14b, Mbtd1, Bri3, Vgll4, Pex11g,
Fkbp7, Ube3d, Zfp105, Zfp397, Septin9, Pfn4, Mtln, Alg8, Tjp2, Ptges2, Arid1b, Fads1, Rbm12, N4bp2, Cpne1, Ehmt1, Ccdc9b, Ash2l, 1110004F10Rik, Knl1, Rpl24, Tmem41b, Napepld, Tmed4, Tgif2,
Pank2, Hnrnpc, Msi1, Ss18l1, Psma7, Snrnp35, Heatr6, Rccd1, Chordc1, Arl2, Snrpa, Rsrp1, Mafb, Eif1b, BC024978, Txnl4a, Sec63, Naa12, Man1b1, S1pr2, Pnrc1, Lsm8, Snx5, Mgme1, Ankrd10,
Dhx15, Zfand3, Ptprk, Ap1g1, Smo, Rsrc2, Rpl18a, Ncs1, Kntc1, Acot1, Zfp882, Ptp4a1, Atat1, Pum1, Dhps, Ilf2, Fuz, Ahcyl1, Trp53bp2, Bptf, Tsacc, Cct3, Rpl36, Slc35b2, Ramac,
Ctnna1, Ints9, Hmbox1, Bach1, Pdss1, Ctbp1, Zfta, Strn3, Ap4s1, Dgcr6, Fam220a, Wdr82, Trmt10a, Mttp, Arhgap21, Atp5f1e, Gtpbp10, Pfn2, Ranbp6, Rtkn, Dbn1, Tubb5, Dpp3, Uqcc6, Rpusd2,
Rpl11, Mdm2, Zfand1, Phf14, 2310022B05Rik, Zfp786, Tmem223, Lmbr1l, Bcl9l, Zfp207, Rtn2, Dhx30, Csnk2a1, Tmem44, Nol11, Dlgap3, Ubqln4, Paip2, Nagk, Lamtor2, Hr, Rpl13a, Mat2b, Gpat4, Stk40,
Rpl27, Spata1, Snrpf, Gng5, Wsb1, Hdac2, Akr1a1, Txnrd1, Tut4, Zfp335, Faxc, Tomt, Snupn, Rps3a1, Mgst3, Med16, Lamtor1, Zfp781b, Phf5a, Gm3055, Aco2, Tma16, Smarcb1, Cdr2l, Zfp157,
Slc10a7, Rbmxl1, Maco1, Afg2b, Emsy, Brip1, Tmem39b, Rnasel, Hacd3, Rspry1, Psme3ip1, Chchd2, Golga7b, Anapc5, Slc39a9, Erh, Msra, Zfp706, Stmn1, Wdr6, Tcte3, Dynlt2a2, Dynlt2a3, Rragc, Zfp647,
Zfand5, Snx15, Zfp62, Snapin, Manf, Ddx6, Commd9, Zfp266, Ttc32, Adnp2, Clic4, Sun2, Rbm5, Slc25a27, Fbxw5, Cyp39a1, C8g, Scand1, Cnbd2, Rpl15, Nkiras1, Trim27, Ing4, Ttk, Rab14,
Plekho1, Dnajb5, BC024063, Paxx, Ccdc34, Spag7, Smad5, Avl9, Traf6, Zfp46, Utp25, Rack1, Prdm15, Tmsb10, Slc29a2, Gm973, Brca2, Ranbp2, Otub1, Natd1, Dstn, Rab1a, Zscan12, Sec22a, Proser1,
Nhlrc3, Ttc28, Mex3a, Gtf2ird2, Arnt2, Stxbp4, Mettl25, Elf2, Dtwd2, Cox11, Ccdc59, 5730455P16Rik, Anapc11, Alyref, Usp6nl, Pheta1, Pan2, Nsf, Sphk2, Cxadr, Ppan, Ccnt2, Tsnaxip1, Ranbp10, Cbfb,
Tfap4, H3f3a, Phyhd1, Mex3c, Ess2, Etf1, Zfp799, Wrap53, Trp53, Ociad1, Fbf1, Cdc42se2, Tnfrsf21, Agrn, Trim33, Mtcl3, Prpf40a, Hectd1, Dock7, Arl6ip6, Srrt, H13, Bbs2, Smpd2, Ppil6,
Wdfy3, Ermardl1, Cand1, Zfp646, Prpsap1, Fnbp1l, Pcyox1, Serinc3, Susd6, Bcl7b, Srcap, Primpol, Casp3, Syne2, Pnisr, Atp5mc2, Vps26b, Ncapd3, Pxdn, Narf, Ep400, Wdr55, Nnt, Cdkn2aip, Vopp1,
Septin7, Map4k4, Prpf4, Ppp2r5c, Pmepa1, Panx1, Mxd4, Maml1, Cdc26, Trim59, Prpsap2, Lrfn4, Septin5, Rnmt, Raf1, Idh2, Mims1, Tmem109, Spag9, Eif4ebp2, Kat5, Fabp5, Dcaf11, Cmpk1, Rpl32,
Ldlrad3, Acads, Ccnjl, Zfp386, Zbtb37, Ganab, Smarca2, Rbm25, Mtmr3, Ntn4, Nol12, Wars2, Timm21, Fbxo15, Clip2, Cpsf6, Rps7, Atp6v0e, Rab11fip3, Mex3b, Seh1l, Gpbp1l1, Trappc4, Rps25, Nolc1,
Gnb1, Echs1, Rnf144a, Podxl2, Chst3, Odad4, Dusp4, Zfp869, Sema5b, Mrpl12, Hic2, Anp32e, Cilk1, Map4k3, Aatf, Ywhae, Zfp2, Meis1, Asphd2, Slc1a4, Rpl23, Tulp4, Rpf2, Neto2, Ppp1r18,
Gm20346, Usp48, Pccb, Rest, Sdhaf2, Pdcl, Fam53c, Cpsf7, Ttc7, Psma4, Fem1c, AY074887, Neurl2, Llgl1, Ctsa, Twsg1, Tgoln2, Tgoln1, Odc1, Madd, Vps37a, Gdi1, Cnot7, Sumo2, Mnt,
Dact3, Rhobtb1, Pak2, Ckap2, A930033H14Rik, Cldn4, Snrpd1, Sestd1, Zwilch, St7, Rpl4, Psmb10, L3hypdh, Jkamp, Smndc1, Evl, Akap9, Zfx, Tlk2, Prrc2b, Snrpg, Kansl1, Svop, Ndufs3, Kbtbd4,
Asprv1, Zfyve1, Rpf1, Msl1, Cnbp, Sco2, Ptpn1, Mcf2l, Zbtb6, Sp1, Rps19, Rpl23a, Nyx, Atxn7l3b, Nbr1, Brca1, Bcl2l11, Anapc10, Abce1, Rrn3, Med31, 4930563E22Rik, Zfp660, Rps6ka2, Pigz,
Ulk2, Nfatc3, Zfp41, Nudt8, Prdm10, Zfp661, Mrps5, Morc3, Gtf3c5, Scaf8, Chrac1, Adpgk, Vps51, Pdik1l, Jmjd8, Zfp37, Usp47, Gpr19, Strip1, Usp4, Tmem267, Rnf24, Tiparp, Lemd2, Kdm5a,
Slc43a2, Rpl13, Kctd15, Ago1, Vav2, Tmem69, Tmem230, Sptbn2, Polr2m, Usf1, Niban2, Lrrc61, Usp49, Tcf3, Taok1, Sbf2, Rrm2, Kif23, Rps3, Ppp1r10, Pou6f1, Peak1, Ndst1, Hmg20a, Ddx21,
Abcc10, Mmgt2, Lrrc75a, Itfg2, Cuedc2, Zfp963, Zfp558, Zfp263, Fdft1, Crkl, Zfp143, Sephs1, Sap30bp, Recql5, Nicn1, Eif3c, Prdx1, Lman2, Ermard, Ppm1l, Zbed4, Ulk1, Safb2, Safb, Picalm
